Gene list: adp
Organism: Homo sapiens
Source: Harmonizome dataset GeneRIF Biological Term Annotations
Set type: biological term
Association: gene-biological term associations from literature-supported statements describing functions of genes
Measurement: association by literature curation
A purine ribonucleoside 5'-diphosphate having adenine as the nucleobase. (Chemical Entities of Biological Interest Ontology, CHEBI_16761)

Genes (96):
- ABCB1 (ATP binding cassette subfamily B member 1)
- ABCC1 (ATP binding cassette subfamily C member 1 (ABCC1 blood group))
- ACOT12 (acyl-CoA thioesterase 12)
- ACTA1 (actin alpha 1, skeletal muscle)
- ADAP1 (ArfGAP with dual PH domains 1)
- ADIPOQ (adiponectin, C1Q and collagen domain containing)
- ADIPOR1 (adiponectin receptor 1)
- AK1 (adenylate kinase 1)
- AKT1 (AKT serine/threonine kinase 1)
- ARF1 (ARF GTPase 1)
- ARF6 (ARF GTPase 6)
- ATP5F1B (ATP synthase F1 subunit beta)
- BCL2 (BCL2 apoptosis regulator)
- CASP3 (caspase 3)
- CFTR (CF transmembrane conductance regulator)
- CLCN5 (Cl-/H+ antiporter 5)
- CLU (clusterin)
- COL18A1 (collagen type XVIII alpha 1 chain)
- CRK (CRK proto-oncogene, adaptor protein)
- CSF3 (colony stimulating factor 3)
- CTLA4 (cytotoxic T-lymphocyte associated protein 4)
- CYP2C19 (cytochrome P450 family 2 subfamily C member 19)
- DCD (dermcidin)
- DEFA1 (defensin alpha 1)
- ENTPD1 (ectonucleoside triphosphate diphosphohydrolase 1)
- F10 (coagulation factor X)
- F2 (coagulation factor II, thrombin)
- F2R (coagulation factor II thrombin receptor)
- F2RL3 (F2R like thrombin or trypsin receptor 3)
- GET3 (guided entry of tail-anchored proteins factor 3, ATPase)
- GLUD1 (glutamate dehydrogenase 1)
- GP1BA (glycoprotein Ib platelet subunit alpha)
- GP6 (glycoprotein VI platelet)
- GPLD1 (glycosylphosphatidylinositol specific phospholipase D1)
- GSK3B (glycogen synthase kinase 3 beta)
- HSPA1A (heat shock protein family A (Hsp70) member 1A)
- HSPB1 (heat shock protein family B (small) member 1)
- IFNG (interferon gamma)
- IGF1R (insulin like growth factor 1 receptor)
- IL1B (interleukin 1 beta)
- IL6 (interleukin 6)
- IL6R (interleukin 6 receptor)
- ING1 (inhibitor of growth family member 1)
- INSR (insulin receptor)
- ITGA2 (integrin subunit alpha 2)
- ITGA2B (integrin subunit alpha 2b)
- ITGB1 (integrin subunit beta 1)
- ITGB3 (integrin subunit beta 3)
- KCNJ8 (potassium inwardly rectifying channel subfamily J member 8)
- KIF11 (kinesin family member 11)
- KIF15 (kinesin family member 15)
- LEP (leptin)
- MAPKAPK2 (MAPK activated protein kinase 2)
- MSH2 (mutS homolog 2)
- MSH3 (mutS homolog 3)
- MSH6 (mutS homolog 6)
- MTOR (mechanistic target of rapamycin kinase)
- MYO5C (myosin VC)
- MYO6 (myosin VI)
- NAT1 (N-acetyltransferase 1)
- NME1 (NME/NM23 nucleoside diphosphate kinase 1)
- NUDT5 (nudix hydrolase 5)
- OLR1 (oxidized low density lipoprotein receptor 1)
- P2RX1 (purinergic receptor P2X 1)
- P2RX4 (purinergic receptor P2X 4)
- P2RY1 (purinergic receptor P2Y1)
- P2RY12 (purinergic receptor P2Y12)
- P2RY6 (pyrimidinergic receptor P2Y6)
- PARP1 (poly(ADP-ribose) polymerase 1)
- PAWR (pro-apoptotic WT1 regulator)
- PCNA (proliferating cell nuclear antigen)
- PDK2 (pyruvate dehydrogenase kinase 2)
- PDK4 (pyruvate dehydrogenase kinase 4)
- PDP1 (pyruvate dehydrogenase phosphatase catalytic subunit 1)
- PRKCE (protein kinase C epsilon)
- PRL (prolactin)
- RAD51 (RAD51 recombinase)
- RAP1B (RAP1B, member of RAS oncogene family)
- RAP1GAP2 (RAP1 GTPase activating protein 2)
- SELP (selectin P)
- SHPK (sedoheptulokinase)
- SNCA (synuclein alpha)
- SPAST (spastin)
- STK24 (serine/threonine kinase 24)
- TBXA2R (thromboxane A2 receptor)
- TFPI (tissue factor pathway inhibitor)
- TLR2 (toll like receptor 2)
- TNF (tumor necrosis factor)
- TP53 (tumor protein p53)
- TRAF6 (TNF receptor associated factor 6)
- TRPM2 (transient receptor potential cation channel subfamily M member 2)
- VASP (vasodilator stimulated phosphoprotein)
- VCP (valosin containing protein)
- VEGFA (vascular endothelial growth factor A)
- WDTC1 (WD and tetratricopeptide repeats 1)
- XYLB (xylulokinase)
